# PMC5802197 F3

Organism: Homo sapiens
Source: Enrichr library PFOCR Pathways 2023
Set type: genes read from a pathway figure of a published paper
Resource: https://pfocr.wikipathways.org/

Genes (108):
- ADM (adrenomedullin)
- ANGPT2 (angiopoietin 2)
- AR (androgen receptor)
- CASP1 (caspase 1)
- CAT (catalase)
- CBL (Cbl proto-oncogene)
- CD4 (CD4 molecule)
- CD40 (CD40 molecule)
- CD44 (CD44 molecule (IN blood group))
- CEBPB (CCAAT enhancer binding protein beta)
- CNTF (ciliary neurotrophic factor)
- CRK (CRK proto-oncogene, adaptor protein)
- CRKL (CRK like proto-oncogene, adaptor protein)
- CRP (C-reactive protein)
- CSF2 (colony stimulating factor 2)
- DCN (decorin)
- EDN2 (endothelin 2)
- EGF (epidermal growth factor)
- ELANE (elastase, neutrophil expressed)
- ENG (endoglin)
- EP300 (EP300 lysine acetyltransferase)
- EPS15 (epidermal growth factor receptor pathway substrate 15)
- EREG (epiregulin)
- ESR2 (estrogen receptor 2)
- ESRRA (estrogen related receptor alpha)
- FLT4 (fms related receptor tyrosine kinase 4)
- FOS (Fos proto-oncogene, AP-1 transcription factor subunit)
- GFAP (glial fibrillary acidic protein)
- GHRL (ghrelin and obestatin prepropeptide)
- GRB2 (growth factor receptor bound protein 2)
- HGF (hepatocyte growth factor)
- HIF1A (hypoxia inducible factor 1 subunit alpha)
- HRAS (HRas proto-oncogene, GTPase)
- IGF2 (insulin like growth factor 2)
- IL18 (interleukin 18)
- IL23A (interleukin 23 subunit alpha)
- IL6 (interleukin 6)
- INS (insulin)
- INS2
- IRS2 (insulin receptor substrate 2)
- JAK1 (Janus kinase 1)
- JAK2 (Janus kinase 2)
- JUP (junction plakoglobin)
- KDR (kinase insert domain receptor)
- KRAS (KRas proto-oncogene, GTPase)
- LCOR (ligand dependent nuclear receptor corepressor)
- LEP (leptin)
- LIF (LIF interleukin 6 family cytokine)
- LIFR (LIF receptor subunit alpha)
- LRIG1 (leucine rich repeats and immunoglobulin like domains 1)
- MET (MET proto-oncogene, receptor tyrosine kinase)
- MMP2 (matrix metallopeptidase 2)
- MMP3 (matrix metallopeptidase 3)
- MPO (myeloperoxidase)
- NCK2 (NCK adaptor protein 2)
- NCOR2 (nuclear receptor corepressor 2)
- NOS2 (nitric oxide synthase 2)
- NOS3 (nitric oxide synthase 3)
- NPY (neuropeptide Y)
- NR2C1 (nuclear receptor subfamily 2 group C member 1)
- NR2F1 (nuclear receptor subfamily 2 group F member 1)
- NRAS (NRAS proto-oncogene, GTPase)
- NRG1 (neuregulin 1)
- NRIP1 (nuclear receptor interacting protein 1)
- NRP1 (neuropilin 1)
- NRP2 (neuropilin 2)
- OSM (oncostatin M)
- PF4 (platelet factor 4)
- PIK3R1 (phosphoinositide-3-kinase regulatory subunit 1)
- PLAU (plasminogen activator, urokinase)
- POMC (proopiomelanocortin)
- PPARG (peroxisome proliferator activated receptor gamma)
- PRL (prolactin)
- PTPN11 (protein tyrosine phosphatase non-receptor type 11)
- RARA (retinoic acid receptor alpha)
- RASA1 (RAS p21 protein activator 1)
- RELA (RELA proto-oncogene, NF-kB subunit)
- RETN (resistin)
- RS1 (retinoschisin 1)
- SAFB (scaffold attachment factor B)
- SDC3 (syndecan 3)
- SHC1 (SHC adaptor protein 1)
- SIRPA (signal regulatory protein alpha)
- SMARCA4 (SWI/SNF related BAF chromatin remodeling complex subunit ATPase 4)
- SNX1 (sorting nexin 1)
- SOD1 (superoxide dismutase 1)
- SOST (sclerostin)
- SP1 (Sp1 transcription factor)
- SPRY2 (sprouty RTK signaling antagonist 2)
- STAM2 (signal transducing adaptor molecule 2)
- TFF1 (trefoil factor 1)
- TGFA (transforming growth factor alpha)
- TGFB1 (transforming growth factor beta 1)
- THBS1 (thrombospondin 1)
- THRA (thyroid hormone receptor alpha)
- THRB (thyroid hormone receptor beta)
- TNF (tumor necrosis factor)
- TNK2 (tyrosine kinase non receptor 2)
- TP53 (tumor protein p53)
- TRIM2 (tripartite motif containing 2)
- TRRAP (transformation/transcription domain associated protein)
- TSLP (thymic stromal lymphopoietin)
- UBB (ubiquitin B)
- UBC (ubiquitin C)
- UCP1 (uncoupling protein 1)
- VAV2 (vav guanine nucleotide exchange factor 2)
- VEGFC (vascular endothelial growth factor C)
- XBP1 (X-box binding protein 1)

Study: PMC5802197
